protein binding (part 3 of 4)
Rattus norvegicus, Gene Ontology annotations

Binding to a protein.

Identifier: GO:0005515
Synonyms: protein amino acid binding
Parent terms: is a binding
Child terms with annotated genes: SNARE binding (90); opsonin binding (21); complement binding (28); farnesylated protein binding (1); G-protein alpha-subunit binding (43); fibronectin binding (37); p53 binding (74); opsin binding (5); dystroglycan binding (14); signaling receptor binding (1385); calmodulin binding (122); lamin binding (19); profilin binding (12); beta-catenin binding (108); cytoskeletal protein binding (988); transcription factor binding (652); Wnt-protein binding (30); growth factor binding (147); enzyme binding (2325); protein domain specific binding (786); cytokine binding (144); clathrin binding (50); cyclin binding (33); hemoglobin binding (12); GTP-dependent protein binding (26); beta-2-microglobulin binding (12); kininogen binding (4); heat shock protein binding (152); translation initiation factor binding (32); G-protein beta-subunit binding (25); G-protein gamma-subunit binding (3); haptoglobin binding (3); ubiquitin-like protein binding (108); copper-dependent protein binding (3); GTPase activating protein binding (24); apolipoprotein binding (19); very-low-density lipoprotein particle binding (5); inhibin binding (5); nodal binding (4); co-receptor binding (11); histone binding (173); identical protein binding (2394); X11-like protein binding (1); ATP-dependent protein binding (12); laminin binding (32); proteoglycan binding (41); angiostatin binding (4); phosphatidylinositol 3-kinase binding (43); insulin binding (5); insulin receptor substrate binding (15); transmembrane transporter binding (181); S100 protein binding (20); bone sialoprotein binding (1); alpha-catenin binding (12); gamma-catenin binding (11); dynein light chain binding (11); dynein heavy chain binding (14); dynein intermediate chain binding (36); TRAIL binding (3); SMAD binding (84)
Aspect: molecular function
Further genes annotated only to more specific terms: 6181
Evidence codes: IDA direct assay; IPI physical interaction; ISS sequence or structural similarity

Genes annotated directly, continued:
- Magi3: enables, IPI with UniProtKB:P60484 PMID:15951562; IPI with Adrb1 PMID:16316992
- Map1a: enables, IPI with Dlg4 PMID:17220895; IPI with Dlg4 PMID:9786987; IPI with Dlg1 PMID:9786987; IPI with Dlg2 PMID:9786987
- Map1b: enables, IPI with UniProtKB:P31388 PMID:24614691
- Map1lc3a: enables, IPI with UniProtKB:Q13501 PMID:22421968; IPI with UniProtKB:Q96A56 PMID:22421968
- Map1s: enables, IPI with Grin1 PMID:17658481; IPI with Grin3a PMID:17658481
- Map2: enables, IPI with UniProtKB:P33176 PMID:28426968
- Map3k1 (mitogen-activated protein kinase kinase kinase 1): enables, IPI with UniProtKB:P61088 PMID:25260751; IPI with UniProtKB:Q12933 PMID:25260751
- Map3k10: enables, IPI with Sh3rf2 PMID:22128169
- Map3k11: enables, IPI with Grik2 PMID:22483987
- Map6: enables, IPI with Tmem106b PMID:24357581
- Mapk1: enables, IPI with UniProtKB:Q9CPY4 PMID:12944431; IPI with Dcc PMID:21070949; IPI with Cavin4 PMID:24567387
- Mapk10: enables, IPI with Syt4 PMID:18046461; IPI with Mapk8ip3, Mapk8ip1 PMID:21076496
- Mapk12: enables, IPI with UniProtKB:Q13424 PMID:10212242
- Mapk15: enables, IPI with UniProtKB:O95833 PMID:9880541
- Mapk3: enables, IPI with Cavin4 PMID:24567387
- Mapk7: enables, IPI with Mef2c (occurs in CA1 field of hippocampus; part of response to ischemia) PMID:19103177; IPI with Hsp90ab1, Cdc37 PMID:23428871
- Mapk8: enables, IPI with Jun PMID:18046461; IPI with Syt4 PMID:18046461; IPI with Gria2 PMID:18188153; IPI with Gria4 PMID:18188153
- Mapk8ip1: enables, IPI with Mapk10 PMID:21076496; IPI with Sh3rf2 PMID:22128169
- Mapk8ip2: enables, IPI with Sh3rf2 PMID:22128169
- Mapk8ip3: enables, IPI with Mapk10 PMID:21076496; IPI with Klc1, Ntrk2 PMID:21775604; IPI with Sh3rf2 PMID:22128169
- Mapk9: enables, IPI with UniProtKB:Q03112 PMID:10856240
- Mark2: enables, IPI with UniProtKB:O43602 PMID:14741102; IPI with UniProtKB:P10636 PMID:24251416
- Max: enables, IPI with UniProtKB:P01106 PMID:11891322; IPI with Abi1 PMID:17304222
- Mb (myoglobin): enables, IPI with Cubn PMID:12724130; IPI with Lrp2 PMID:12724130
- Mbp: enables, IPI with Kcnma1 PMID:17610306
- Mcl1: enables, IPI with Bok PMID:9356461
- Mecp2: enables, IPI with UniProtKB:P46100 (occurs in nucleus) PMID:17296936; IPI with UniProtKB:Q9Z2E1 (occurs in nuclear lamina) PMID:23335972
- Mef2c: enables, IPI with Hand2 PMID:15486975; IPI with Habp4 PMID:15862299; IPI with UniProtKB:Q5JVS0 PMID:15862299; IPI with UniProtKB:P0C865 (occurs in CA1 field of hippocampus; part of response to ischemia) PMID:19103177
- Mff: enables, IPI with Syt1 PMID:23792689; IPI with Bcl2l1 PMID:23792689
- Mgrn1: enables, IPI with UniProtKB:O81775 PMID:24036454
- Mlxipl: enables, IPI with UniProtKB:P31946 PMID:20025850; IPI with Xpo1 PMID:20025850
- Mmp2: enables, IPI with Lrp2 PMID:28659595
- Mob4: enables, IPI with Dnm1 PMID:11872741
- Mpdz: enables, IPI with UniProtKB:P32745 PMID:19071123
- Mpp2: enables, IPI with Gria2, Dlg4, Cacng2, Dlgap1 PMID:27756895
- Mras: enables, IPI with Rgs14 PMID:19319189
- Mrfap1: enables, IPI with Cstb PMID:1239805
- Mta1: enables, IPI with Six3 PMID:17666527
- Mtmr2: enables, IPI with Dlg4 PMID:20410104; IPI with Dlg3 PMID:20410104; IPI with Dlg2 PMID:20410104
- Mtor: enables, IPI with UniProtKB:Q8TB45 PMID:19446321
- Mtpn: enables, IPI with Capzb (occurs in dendrite) PMID:15845376
- Mvp: enables, IPI with UniProtKB:P04150 PMID:16619302; IPI with Nr3c1 PMID:16619302
- Myo16: enables, IPI with Ppp1ca PMID:11588169
- Myo5b: enables, IPI with Gria1 PMID:16338934
- Myo9b: enables, IPI with Arfgef1 PMID:15644318; IPI with Arfgef2 PMID:15644318
- Myocd: enables, IPI with Stub1 PMID:19237536
- Napa: enables, IPI with Stx6 PMID:9243506
- Ncald: enables, IPI with Gucy2d PMID:18178149
- Ncam1: enables, IPI with UniProtKB:P16092 PMID:16709412; IPI with Fgfr2 PMID:16709412
- Ncdn: enables, IPI with Grm5 PMID:20007903
- Ncoa6: enables, IPI with UniProtKB:P03372 PMID:10866662; IPI with UniProtKB:P10827 PMID:10866662; IPI with UniProtKB:P10912 PMID:10866662; IPI with UniProtKB:P11473 PMID:10866662; 1 more
- Ncs1: enables, IPI with UniProtKB:P14100 PMID:16470652; IPI with UniProtKB:P84080 PMID:16470652
- Nde1: enables, IPI with UniProtKB:P43033 PMID:10940388
- Ndel1: enables, IPI with Disc1 PMID:17035248
- Necap1: enables, IPI with UniProtKB:P49418 PMID:17762867
- Nedd8: enables, IPI with Esr1 PMID:21808025
- Nenf: enables, IPI with Pink1, Park7 PMID:31536960
- Nf2 (NF2, moesin-ezrin-radixin like (MERLIN) tumor suppressor): enables, IPI with Amot PMID:21481793
- Nfasc: enables, IPI with Scn1b PMID:11470829
- Nfatc3: enables, IPI with UniProtKB:P68543 PMID:30980393
- Nfe2l2: enables, IPI with UniProtKB:Q8TD26 PMID:16314513
- Nfkb1: enables, IPI with Akt1 PMID:16642037; IPI with Dffb PMID:16642037
- Nfya: enables, IPI with UniProtKB:P08047 PMID:10393239; IPI with Sp1 PMID:10393239
- Ngfr (nerve growth factor receptor): enables, IPI with UniProtKB:Q12933 PMID:10514511; IPI with UniProtKB:Q9BUZ4 PMID:10514511; IPI with UniProtKB:Q9Y4K3 PMID:10514511; IPI with UniProtKB:P05067-PRO_0000000093 PMID:11756426; 7 more
- Nherf1: enables, IPI with Podxl PMID:11457882; IPI with Ezr PMID:11726633; IPI with Asic3 PMID:16234233; IPI with Abcc2 PMID:20404332; 1 more
- Nherf2: enables, IPI with Podxl PMID:11457882; IPI with Asic3 PMID:16234233
- Nid1: enables, IPI with UniProtKB:Q91ZV7 PMID:16574105
- Nid2: enables, IPI with UniProtKB:Q91ZV7 PMID:16574105
- Nkx2-1: enables, IPI with Pax8 (occurs in nucleus) PMID:12441357; IPI with UniProtKB:Q00288 PMID:12441357; IPI with UniProtKB:Q9EPK5 PMID:14970209; IPI with UniProtKB:P13393 PMID:9425125
- Nlgn1: enables, IPI with UniProtKB:Q28146 PMID:19730411; IPI with Trio PMID:31801062; IPI with Kalrn PMID:31801062
- Nlgn2 (neuroligin 2): enables, IPI with Gabrg2, Gabra1, Gabrb3, Gabrb2 PMID:28279354
- Nme1: enables, IPI with UniProtKB:O00255-2 PMID:11302744
- Nme2: enables, IPI with UniProtKB:Q9Z0F3 PMID:17532299
- Nol3: enables, IPI with Tfpt PMID:10644725; IPI with UniProtKB:Q63690 PMID:16639714; IPI with Bad PMID:17998337; IPI with Bbc3 PMID:17998337
- Nono: enables, IPI with Per1 PMID:15860628; IPI with Hnrnpm PMID:19874820
- Nop10: enables, IPI with Dkc1 PMID:16618814
- Nos1: enables, IPI with Nos1ap PMID:11086993; IPI with UniProtKB:P62157 PMID:11284722; IPI with Nos1ap PMID:11867766; IPI with Arg2 PMID:16537391; 2 more
- Nos1ap: enables, IPI with Rasd1 PMID:11086993; IPI with Syn3 PMID:11867766; IPI with Syn1 PMID:11867766; IPI with Syn2 PMID:11867766
- Nos2: enables, IPI with Rela PMID:21464294
- Nos3 (nitric oxide synthase 3): enables, IPI with UniProtKB:P62157 PMID:22004458
- Nox1: enables, IPI with Noxa1 PMID:25228390
- Noxa1: enables, IPI with Nox1 PMID:25228390
- Nphs1: enables, IPI with UniProtKB:B5DFH1 PMID:15994232; IPI with Magi2 PMID:15994232; IPI with Sptan1 PMID:15994232; IPI with Cask PMID:15994232; 4 more
- Nploc4: enables, IPI with UniProtKB:P70362 PMID:10811609; IPI with UniProtKB:Q01853 PMID:10811609; IPI with Ufd1 (occurs in cytosol) PMID:10811609; IPI with UniProtKB:P70362 PMID:17202270; 3 more
- Npm1: enables, IPI with UniProtKB:Q9R0N3 (occurs in type B pancreatic cell) PMID:24882364
- Nr1d1: enables, IPI with Ophn1 PMID:21874017
- Nr3c1: enables, IPI with UniProtKB:P51532 PMID:12917342; IPI with UniProtKB:Q15788 PMID:12917342; IPI with UniProtKB:Q92922 PMID:12917342; IPI with UniProtKB:Q969G3 PMID:12917342; 6 more
- Nr3c2: enables, IPI with UniProtKB:P84022 PMID:12902338
- Nr4a1: enables, IPI with UniProtKB:Q62318 PMID:19321449
- Nr4a3: enables, IPI with UniProtKB:Q62318 PMID:19321449; IPI with Parp1 PMID:25625556
- Nras (NRAS proto-oncogene, GTPase): enables, IPI with Rgs14 PMID:19319189
- Nsf: enables, IPI with Gria2 PMID:11931741; IPI with Gria2 PMID:9697854; IPI with Gria3 PMID:9697854
- Nsfl1c: enables, IPI with Vcp (occurs in cytosol) PMID:10811609; IPI with UniProtKB:Q01853 PMID:10811609; IPI with UniProtKB:Q01853 PMID:12847084; IPI with Vcp (occurs in cytosol) PMID:16601695; 3 more
- Nsg1: enables, IPI with Stx12 PMID:12070131; IPI with Stx12, Gria2, Grip1 PMID:16037816; IPI with Stx12, Grip1 PMID:16037816; IPI with Grip1 PMID:16037816
- Nsmf: enables, IPI with Cabp1 PMID:18303947; IPI with UniProtKB:P83953 PMID:18303947; IPI with UniProtKB:P23565 PMID:23452857; IPI with UniProtKB:P27361 PMID:23452857
- Nt5dc2: enables, IPI with Th PMID:31279527; IPI with Th PMID:38382359
- Ntrk1: enables, IPI with Grb2 PMID:10748052; IPI with Rapgef2 PMID:17724123; IPI with Ngfr PMID:19549834; IPI with Gga3 PMID:26446845
- Ntrk2: enables, IPI with UniProtKB:O43639 PMID:12074588; IPI with Cdk5 PMID:17341134; IPI with Fnta PMID:18957540; IPI with Nr3c1 PMID:19126684; 5 more
- Ntrk3: enables, IPI with Cdk5 PMID:17341134; IPI with UniProtKB:Q9ESN9 PMID:21775604
- Nucleolin: enables, IPI with UniProtKB:Q9R0N3 (occurs in type B pancreatic cell) PMID:24882364
- Numbl: enables, IPI with Tab2 PMID:18299187
- Nup153: enables, IPI with UniProtKB:P62826 PMID:18611384
- Nup54: enables, IPI with Kpnb1 PMID:8707840; IPI with Nutf2 PMID:8707840
- Nup58: enables, IPI with Kpnb1 PMID:8707840; IPI with Nutf2 PMID:8707840
- Nup62: enables, IPI with Kpnb1 PMID:8707840; IPI with Nutf2 PMID:8707840; IPI with Sqstm1 PMID:9177193
- Nutf2: enables, IPI with UniProtKB:P62825 PMID:10356329; IPI with Nup62 PMID:8707840; IPI with Nup58 PMID:8707840; IPI with Nup54 PMID:8707840
- Ocln: enables, IPI with UniProtKB:F1M4A0 PMID:19470647; IPI with Ptk2 PMID:19470647; IPI with UniProtKB:F1M4A0 PMID:22106313; IPI with Ptk2 PMID:22106313
- Ogt: enables, IPI with Trak2 PMID:12435728; IPI with UniProtKB:Q9WVH3 PMID:19932102; IPI with UniProtKB:Q9UPV9 (occurs in mitochondrion) PMID:24995978; IPI with UniProtKB:Q9WU00 PMID:26231763
- Olfm2 (olfactomedin 2): enables, IPI with UniProtKB:Q9Z2J9 PMID:28062493
- Olig2: enables, IPI with UniProtKB:Q8K1P7 PMID:23332759
- Omp: enables, IPI with UniProtKB:Q9R224 PMID:12911636; IPI with UniProtKB:Q9WTZ8 PMID:12911636
- Ophn1: enables, IPI with Nr1d1 PMID:21874017
- Oprm1: enables, IPI with Pld2 PMID:12519790; IPI with Syp PMID:17005904; IPI with Gpm6a (occurs in cytoplasmic vesicle; occurs in plasma membrane) PMID:17548356; IPI with Wls PMID:20214800
- Orai1: enables, IPI with UniProtKB:D4A5X1 (occurs in cell body) PMID:23711249
- Osbpl1a: enables, IPI with Vapa PMID:16004875
- P2rx1: enables, IPI with P2rx5 PMID:9855626
- P2rx2: enables, IPI with P2rx3 PMID:11181939; IPI with P2rx6 PMID:17449665; IPI with P2rx4 PMID:24815693; IPI with P2rx6 PMID:24815693
- P2rx3: enables, IPI with P2rx2 PMID:11181939
- P2rx4 (purinergic receptor P2X 4): enables, IPI with P2rx6 PMID:15044628; IPI with P2rx2 PMID:24815693
- P2rx5 (purinergic receptor P2X 5): enables, IPI with P2rx1 PMID:9855626
- P2rx6: enables, IPI with P2rx4 PMID:15044628; IPI with P2rx2 PMID:17449665; IPI with P2rx2 PMID:24815693
- P2rx7: enables, IPI with UniProtKB:Q96RD7 PMID:17036048
- P2ry2 (purinergic receptor P2Y2): enables, IPI with Adora1 PMID:11390975
- Pa2g4 (proliferation-associated 2G4): enables, IPI with Akt1 PMID:16832058
- Pabpc1: enables, IPI with Irs1 PMID:23770097
- Pacsin1: enables, IPI with UniProtKB:Q9NZQ3 PMID:16999739; IPI with Dnm1 PMID:17437541; IPI with UniProtKB:Q5NBX1 PMID:17956734; IPI with UniProtKB:D3ZUI5 PMID:21725280; 3 more
- Pacsin2: enables, IPI with Ehd1 PMID:15371016; IPI with UniProtKB:Q9EQP2 PMID:15371016; IPI with UniProtKB:P18545 PMID:16357825; IPI with UniProtKB:Q9NZQ3 PMID:16999739; 1 more
- Pafah1b2: enables, IPI with UniProtKB:P43033 PMID:10940388
- Pak1: enables, IPI with UniProtKB:P20152 PMID:11895474
- Pam: enables, IPI with Rassf9 PMID:8910496; IPI with Rassf9 PMID:9837933
- Park7: enables, IPI with Nenf PMID:31536960; ISS
- Parp1 (poly (ADP-ribose) polymerase 1): enables, IPI with Nr4a3 PMID:25625556
- Pawr: enables, IPI with Dapk3 (occurs in actin filament) PMID:10602480; IPI with Tfpt PMID:16229834; IPI with Tfpt (occurs in actin filament) PMID:16229834; IPI with UniProtKB:P11021 (occurs in cell surface) PMID:19632185
- Pax8 (paired box 8): enables, IPI with UniProtKB:P23441 (occurs in nucleus) PMID:12441357; IPI with Wbp2 (occurs in nucleus) PMID:14531730
- Pclo: enables, IPI with Git1 PMID:12473661; IPI with Siah1 PMID:23403927
- Pcna: enables, IPI with Kctd13 PMID:15726626; IPI with Tnfaip1 PMID:15726626
- Pcsk2: enables, IPI with Scg5 PMID:16286464
- Pdcl3: enables, IPI with Hsp90ab1, Hsp90aa1 PMID:27496612
- Pde2a: enables, IPI with Aip PMID:17329248
- Pde4d: enables, IPI with UniProtKB:P08588 PMID:23381222
- Pdgfrb: enables, IPI with Src PMID:16530387
- Pdia3: enables, IPI with Tapbp PMID:17947644
- Pdia4: enables, IPI with Ppib PMID:22665516; IPI with UniProtKB:Q9VVJ7 PMID:22665516; IPI with UniProtKB:P06882 PMID:7916014
- Pdia6: enables, IPI with UniProtKB:Q9R0N3 (occurs in type B pancreatic cell) PMID:24882364
- Pdlim1: enables, IPI with Pdlim4 PMID:22659164; IPI with Actn1 PMID:22659164
- Pdlim4: enables, IPI with Gria1 PMID:15456832; IPI with Pdlim1 PMID:22659164
- Pdlim5: enables, IPI with Sipa1l1 PMID:19900557; IPI with Prkcb PMID:8940095
- Pdlim7: enables, IPI with Sipa1l1 PMID:19900557
- Pdx1: enables, IPI with Psmd9 PMID:15885879
- Pdzd2: enables, IPI with UniProtKB:O35116 PMID:10896674; IPI with Scn10a PMID:12591166
- Pdzk1: enables, IPI with Grin1 PMID:16054660; IPI with UniProtKB:Q6P7W2 PMID:16054660; IPI with Klhl17 PMID:16054660; IPI with UniProtKB:Q9QUH6 PMID:16054660
- Per1: enables, IPI with Wdr5 PMID:15860628; IPI with Wdr5b PMID:15860628; IPI with Nono PMID:15860628
- Per2: enables, IPI with Timeless PMID:11112428; IPI with UniProtKB:Q3ULA2 PMID:18782782; IPI with UniProtKB:Q5SRY7 PMID:18782782
- Pex19: enables, IPI with Pxmp2 PMID:11590176
- Pex3 (peroxisomal biogenesis factor 3): enables, IPI with UniProtKB:P40855 PMID:19114594; IPI with UniProtKB:Q9Y5Y5 PMID:19114594
- Pggt1b: enables, IPI with Fnta PMID:14609943; IPI with Fnta PMID:15248757; IPI with Fnta PMID:15451670; IPI with Fnta PMID:18957540
- Pias3: enables, IPI with Grik2 PMID:17486098
- Picalm: enables, IPI with UniProtKB:O70404 PMID:22118466; IPI with UniProtKB:P63027 PMID:22118466; IPI with UniProtKB:Q15836 PMID:22118466
- Pick1: enables, IPI with Gria2 PMID:10027300; IPI with Gria2 (occurs in synapse) PMID:10027300; IPI with Gria3 PMID:10027300; IPI with Gria2 (occurs in synapse) PMID:10340301; 12 more
- Pigm: enables, IPI with Pigx PMID:15635094
- Pigx: enables, IPI with Pigm PMID:15635094
- Pik3ca: enables, IPI with Rasd2 PMID:14724584
- Pik3r1: enables, IPI with Khdrbs1 PMID:10437794; IPI with Irs1 PMID:11136729; IPI with Irs1 PMID:12446583; IPI with UniProtKB:P18545 PMID:16357825; 7 more
- Pink1: enables, IPI with Nenf PMID:31536960
- Pip5k1a: enables, IPI with Dgkz PMID:15157668
- Pkp2: enables, IPI with UniProtKB:Q02487 PMID:21062920; IPI with UniProtKB:Q02487-1 PMID:21220045; IPI with Ank3 PMID:21617128; IPI with Gja1 PMID:21617128
- Plcb1: enables, IPI with Trpm7 PMID:11161216
- Plcb3: enables, IPI with Shank2 (occurs in neuron projection membrane) PMID:15632121
- Plcg1: enables, IPI with UniProtKB:Q60749 PMID:10077576; IPI with UniProtKB:Q9WU01 PMID:10077576; IPI with Dnm1 PMID:15252117; IPI with UniProtKB:Q13507 PMID:15744307; 6 more
- Pld2: enables, IPI with Oprm1 PMID:12519790
- Plekhg5: enables, IPI with Gipc1 (occurs in plasma membrane) PMID:16467373
- Plin5: enables, IPI with Abhd5 PMID:23408028
- Plk2 (polo-like kinase 2): enables, IPI with Cib1 PMID:10523297; IPI with Sipa1l1 PMID:18498738; IPI with Rapgef2 PMID:21382555; IPI with Sipa1l1 PMID:21382555; 2 more
- Plk3 (polo-like kinase 3): enables, IPI with Cib1 PMID:10523297
- Pln (phospholamban): enables, IPI with Akap7 PMID:17901878
- Pml: enables, IPI with UniProtKB:P03243-1 (occurs in nucleus) PMID:20639899
- Pnpla2: enables, IPI with Plin5 PMID:23408028; IPI with Plin5 PMID:24303154
- Podxl: enables, IPI with Ezr PMID:11457882; IPI with Nherf2 PMID:11457882; IPI with Nherf1 PMID:11457882
- Polb: enables, IPI with UniProtKB:P18887 PMID:20351257; IPI with UniProtKB:P18887 PMID:25456813
- Pou1f1: enables, IPI with UniProtKB:Q99697-3 PMID:12612071; IPI with UniProtKB:Q99697-3 PMID:9685346
- Pou3f2: enables, IPI with Sox11 PMID:12637543
- Ppara: enables, IPI with UniProtKB:Q99967 PMID:15051727
- Ppfia3: enables, IPI with Grip1 PMID:11931740
- Ppfia4: enables, IPI with Gria2 PMID:11931740; IPI with Grip1 PMID:11931740; IPI with UniProtKB:Q9WUL3 PMID:11931740
- Ppib: enables, IPI with Pdia4 PMID:22665516; ISS
- Ppm1a: enables, IPI with UniProtKB:P27884 PMID:15728831; IPI with UniProtKB:Q00975 PMID:15728831
- Ppm1e (protein phosphatase, Mg2+/Mn2+ dependent, 1E): enables, IPI with Gapdh PMID:15680915; IPI with Aldoa PMID:15680915
- Ppp1ca: enables, IPI with Myo16 PMID:11588169; IPI with UniProtKB:P0CB49 PMID:17890166; IPI with Tor1aip1 PMID:24116158
- Ppp1cb: enables, IPI with Ppp1r9a PMID:18216290; IPI with Rpl5 PMID:7649987
- Ppp1cc: enables, IPI with Ppp1r9b PMID:10391935; IPI with Myo16 PMID:11588169; IPI with Grm1 PMID:14519764; IPI with Grm5 PMID:14519764; 6 more
- Ppp1r12a: enables, IPI with UniProtKB:Q6WCQ1 PMID:15545284; IPI with UniProtKB:P35240 PMID:16885985; IPI with UniProtKB:O43293-2 PMID:17126281
- Ppp1r9a: enables, IPI with Ppp1cb PMID:18216290; IPI with Ppp1cc PMID:18216290; IPI with UniProtKB:P62136 PMID:20305656; IPI with Rps6kb1 PMID:9653190
- Ppp1r9b: enables, IPI with Drd2 PMID:10391935; IPI with Ppp1cc PMID:10391935; IPI with Ppp1cc PMID:18216290; IPI with UniProtKB:P62136 PMID:20305656; 3 more
- Ppp2ca: enables, IPI with Dpysl2 PMID:20220019; IPI with UniProtKB:P39687 PMID:21806989; IPI with UniProtKB:O75663 PMID:23892082
- Ppp3ca: enables, IPI with UniProtKB:Q99653 PMID:10593895; IPI with Cacna1c PMID:19478199; IPI with Cacng8 (occurs in postsynaptic membrane) PMID:24418105
- Ppp3cb: enables, IPI with Akap6 PMID:19883655
- Prag1: enables, IPI with Rnd2 PMID:16481321; IPI with Csk PMID:21873224; IPI with Csk PMID:27116701
- Prdx6: enables, IPI with UniProtKB:P62259 PMID:21346153
- Prickle1: enables, IPI with UniProtKB:Q8VIG1 PMID:14645515; IPI with UniProtKB:Q8VIG1-2 PMID:14645515
- Prickle2: enables, IPI with Ank3 PMID:36083912
- Prkaa1: enables, IPI with UniProtKB:O60825 PMID:11069105; IPI with Mlxipl PMID:11724780; IPI with Flcn PMID:19914239
- Prkaa2: enables, IPI with UniProtKB:O60825 PMID:11069105; IPI with Mlxipl PMID:11724780
- Prkar1a: enables, IPI with Dtnb, Kif5b PMID:17610895; IPI with UniProtKB:Q5VU43-11 PMID:21569246
- Prkar2a: enables, IPI with UniProtKB:D4A772, Dtnb PMID:17610895; IPI with Gskip PMID:20007971; IPI with UniProtKB:Q5VU43-11 PMID:21569246
- Prkar2b: enables, IPI with UniProtKB:D4A772, Dtnb PMID:17610895; IPI with UniProtKB:P17612 PMID:24464040; IPI with UniProtKB:Q5S007 PMID:24464040
- Prkca: enables, IPI with Sdc4 PMID:12571249; IPI with Cavin2 PMID:9566962
- Prkcb: enables, IPI with UniProtKB:P18052 PMID:7537734
- Prkcg: enables, IPI with Gria4 PMID:12471040; IPI with UniProtKB:P53667 PMID:8940095
- Prkci: enables, IPI with Exoc4 PMID:19885391
- Prkcz: enables, IPI with UniProtKB:Q6IBS0 PMID:10406962
- Prkd3: enables, IPI with Vamp2 PMID:17196367
- Prkn: enables, IPI with UniProtKB:D4A054 PMID:16332688
- Prmt1: enables, IPI with Ilf3 PMID:10749851; IPI with UniProtKB:P62633 PMID:24726729
- Prpf19: enables, IPI with Cdc5l PMID:16352598
- Prph: enables, IPI with UniProtKB:Q91ZU6 PMID:9971739
- Prr7: enables, IPI with Dlg4 (part of brain) PMID:27458189
- Prss2: enables, IPI with UniProtKB:P23827 PMID:10843853
- Prx (periaxin): enables, IPI with Scn10a PMID:12591166
- Psmd9: enables, IPI with Pdx1 PMID:15885879
- Ptar1: enables, IPI with Rabggtb PMID:32128853
- Pten: enables, IPI with Pard3 PMID:18082612; IPI with Pard3 PMID:18550519; IPI with Dlg4 PMID:20628354; IPI with Dbn1 PMID:23940795
- Ptgfrn: enables, IPI with Cd9 PMID:11278880; IPI with UniProtKB:Q62745 PMID:11278880
- Ptk2: enables, IPI with Git1 PMID:12473661; IPI with Ocln PMID:19470647; IPI with Ptrh2 (occurs in plasma membrane) PMID:21383007; IPI with Ocln PMID:22106313
- Ptk2b (protein tyrosine kinase 2 beta): enables, IPI with Asap1 PMID:12771146; IPI with Src PMID:8849729
- Ptpn1: enables, IPI with UniProtKB:P00533 PMID:7685104; IPI with UniProtKB:P00533 PMID:7693694; IPI with UniProtKB:P00533 PMID:8621392; IPI with Bcar1 PMID:8940134
- Ptpn11: enables, IPI with UniProtKB:Q86YW5-1 PMID:15128762; IPI with UniProtKB:P09619 PMID:31585087; IPI with UniProtKB:P09619 PMID:7545675; IPI with Sirpa PMID:8810330; 1 more
- Ptpn6: enables, IPI with Sirpa (occurs in macrophage) PMID:16055727
- Ptpra: enables, IPI with Cd63 PMID:18211905
- Ptprr: enables, IPI with Src PMID:12526090
- Ptprz1: enables, IPI with UniProtKB:P21741 PMID:10212223; IPI with UniProtKB:O88572 PMID:15466886; IPI with UniProtKB:O88572, UniProtKB:P23229 PMID:15466886; IPI with UniProtKB:P05556 PMID:15466886; 3 more
- Ptrh2: enables, IPI with Ptk2 (occurs in plasma membrane) PMID:21383007
- Pxmp2: enables, IPI with UniProtKB:Q9QYU1 PMID:11590176
- Pxn: enables, IPI with Git1 PMID:12473661
- Rab10: enables, IPI with Gdi1 PMID:21856246; IPI with UniProtKB:Q8K4K5 PMID:21856246
- Rab13: enables, IPI with Leprotl1 PMID:23772379
- Rab14: enables, IPI with UniProtKB:Q9Y2I1 (occurs in endosome) PMID:23386062
- Rab29: enables, IPI with UniProtKB:Q5S007 (occurs in Golgi apparatus) PMID:23395371
- Rab3a: enables, IPI with Rph3a PMID:10025402; IPI with Rph3a PMID:16763567; IPI with Stxbp1 PMID:21689256; IPI with Syt1 PMID:28057568; 2 more
- Rab3d: enables, IPI with Rab3ip PMID:7532276
- Rab3gap1: enables, IPI with Rab3gap2 PMID:9733780
- Rab3gap2: enables, IPI with UniProtKB:P69735 PMID:9733780
- Rab3il1: enables, IPI with Ip6k1 PMID:11516400
- Rab3ip: enables, IPI with UniProtKB:P62492 (occurs in centrosome) PMID:23435566; IPI with UniProtKB:Q8R313 PMID:23435566; IPI with Rab3a PMID:7532276; IPI with Rab3d PMID:7532276
- Rab4a: enables, IPI with UniProtKB:Q9Y2I1 PMID:23386062
- Rab7a: enables, IPI with Chm PMID:15186776; IPI with Rabggta PMID:18756270
- Rab8b: enables, IPI with Vim PMID:12639940; IPI with Cdh1 PMID:12639940
- Rabep1: enables, IPI with Kcnh1 PMID:22841712
- Rabggta: enables, IPI with Chm, Rabggtb PMID:12620235; IPI with Rabggtb PMID:12620235
- Rabggtb: enables, IPI with Chm, Rabggta PMID:12620235; IPI with UniProtKB:D3ZWG9 PMID:32128853
- Rac1: enables, IPI with Stat3 (occurs in macrophage) PMID:16055727; IPI with Arhgdia PMID:20696765; IPI with UniProtKB:Q9QY40 PMID:20696765; IPI with Sh3rf2 PMID:22128169
- Rack1: enables, IPI with Slc9a9 PMID:21858920
- Rae1: enables, IPI with UniProtKB:O75592 PMID:22357847; IPI with UniProtKB:Q17551 PMID:22357847
- Raf1: enables, IPI with Arrb1 (occurs in plasma membrane) PMID:10725339; IPI with Rgs14 PMID:19319189; IPI with Rgs14 PMID:19878719
- Rala: enables, IPI with Ralbp1 PMID:7623849
- Ralbp1: enables, IPI with UniProtKB:P24385 PMID:21242975
- Rapgef2: enables, IPI with Magi2 PMID:10548487; IPI with Magi2 PMID:17724123; IPI with Ntrk1 PMID:17724123; IPI with Kidins220 PMID:17724123
- Rasa1: enables, IPI with UniProtKB:Q8R500 PMID:15322553; IPI with UniProtKB:Q13480 PMID:31585087
- Rasd1: enables, IPI with Nos1ap PMID:11086993; IPI with Apbb1 PMID:18922798
- Rasd2 (RASD family, member 2): enables, IPI with UniProtKB:P42858 PMID:19498170
- Rasgrf1: enables, IPI with Grin2b PMID:14622581; IPI with UniProtKB:Q9JHU6 PMID:17135267; IPI with Plk2 PMID:21382555
- Rassf9: enables, IPI with Pam PMID:8910496; IPI with Pam PMID:9837933
- Rb1: enables, IPI with UniProtKB:Q13547 PMID:19081374; IPI with UniProtKB:Q8K1P7 PMID:19081374; IPI with E2f1 PMID:9697699; IPI with Rbbp9 PMID:9697699
- Rbbp9 (RB binding protein 9, serine hydrolase): enables, IPI with Rb1 PMID:9697699
- Rbck1: enables, IPI with UniProtKB:P0CG48 PMID:19796170; IPI with UniProtKB:P55036 PMID:19796170
- Rbm3: enables, IPI with Rpl4 PMID:15684048
- Rbmxl1: enables, IPI with UniProtKB:P49760 PMID:19282290; IPI with UniProtKB:P62995 PMID:19282290; IPI with UniProtKB:Q15424 PMID:19282290; IPI with UniProtKB:Q5VWX1 PMID:19282290; 1 more
- Rbpms (RNA binding protein, mRNA processing factor): enables, IPI with UniProtKB:A0AV96 PMID:37548402; IPI with Rbpms2 PMID:37548402; IPI with UniProtKB:O43251 PMID:37548402; IPI with UniProtKB:P43243 PMID:37548402; 4 more
- Rbpms2: enables, IPI with Rbpms PMID:37548402
- Rdx: enables, IPI with UniProtKB:P15311 PMID:7844168
- Rela (RELA proto-oncogene, NF-kB subunit): enables, IPI with Nos2 PMID:21464294
- Rest: enables, IPI with UniProtKB:Q61967 PMID:21284946
- Rgs12: enables, IPI with Gnai2 PMID:11387333; IPI with Gnai3 PMID:11387333; IPI with Gnai1 PMID:11387333
- Rgs14 (regulator of G-protein signaling 14): enables, IPI with Gnai2 PMID:11387333; IPI with Gnai3 PMID:11387333; IPI with Gnai1 PMID:11387333; IPI with Gnai3 PMID:16870394; 10 more
- Rhov: enables, IPI with Stk17b PMID:11481038
- Ric8a: enables, IPI with Rgs14 PMID:21158412; IPI with Gnai1 PMID:21158412
- Rilpl1: enables, IPI with Gapdh PMID:19607794
- Rims1 (regulating synaptic membrane exocytosis 1): enables, IPI with Unc13a (occurs in brain) PMID:11343654; IPI with Unc13b (occurs in brain) PMID:11343654; IPI with Erc2 PMID:12163476; IPI with UniProtKB:Q811U3 PMID:12391317; 5 more
- Rims2: enables, IPI with Unc13a PMID:16732694
